oncoprotein
Homo sapiens, Harmonizome dataset Phosphosite Textmining Biological Term Annotations

Set type: biological term
Association: protein-biological term associations by occurrence of biological term in abstracts of publications describing phosphosite on protein
Measurement: association by text-mining

Genes (64):
MET, NTRK1, SET, MYB, BAD, MAPK1, STMN1, PKM, GSK3B, MTOR, SKI, BRAF, NF2, RET, MAPK3, FUS, AKT1, MAGEA11, PAK1, RARA, NFKBIA, MAPK14, CCDC6, TIAM1, JUN,
CREB1, SHC1, MUC1, FYN, NFKB2, PAK2, ATM, TAL1, SMAD3, PRKCA, BACH2, FOXO3, STAT1, RELA, MCL1, ABL1, FRS2, BCR, CYLD, ERBB2, EIF2S1, IKBKB, SGK1, GJA1, LAMTOR5,
MAPK9, IKBKG, MAP2K1, TNS3, MDM2, MYC, FOS, CCNE2, ATF2, MYCL, IFI16, TP53, BCL3, MAPK8
